SWT1 (Saccharomyces cerevisiae): relations recorded in curated interaction databases

SWT1 interacts with CCR4 (BioGRID) [PMID 29158339]; NAB2 (BioGRID) [PMID 19840948]; SSA1 (IntAct) [PMID 19536198]; SSA2 (IntAct) [PMID 19536198].